Relations of Homo sapiens COL4A5 in curated interaction databases, through Pathway Commons

COL4A5 interacts with ABHD4 (IntAct/BioGRID) [PMID 32296183]; ANTXR2 (BioGRID) [PMID 11683410]; ANXA7 (IntAct/BioGRID) [PMID 21900206]; APP (IntAct/HPRD) [PMID 9136074, 32814053]; ATP6V0B (IntAct/BioGRID) [PMID 32296183]; BSND (IntAct/BioGRID) [PMID 32296183]; CBL (BioGRID) [PMID 36470425]; CD53 (IntAct/BioGRID) [PMID 32296183]; CD79A (IntAct/BioGRID) [PMID 32296183]; CD93 (HPRD) [PMID 1377218]; CDKN1A (IntAct/BioGRID) [PMID 21900206]; CEP170P1 (IntAct/BioGRID) [PMID 26496610]; CERS4 (IntAct/BioGRID) [PMID 32296183]; CLDN7 (IntAct/BioGRID) [PMID 32296183]; COL8A2 (BioGRID) [PMID 28514442, 33961781]; COLGALT2 (IntAct/BioGRID) [PMID 28514442, 33961781]; DAP3 (IntAct/BioGRID) [PMID 26496610]; DAZAP2 (IntAct/BioGRID) [PMID 21900206]; DCN (HPRD) [PMID 10382266]; ELAVL1 (BioGRID) [PMID 19322201]; ELOVL4 (IntAct/BioGRID) [PMID 32296183]; ERGIC3 (IntAct/BioGRID) [PMID 32296183]; FAM209A (IntAct/BioGRID) [PMID 32296183]; FBLN2 (HPRD) [PMID 7500359]; FFAR2 (IntAct/BioGRID) [PMID 32296183].
COL4A5 interacts with FMR1 (IntAct) [PMID 31413325]; FN1 (HPRD) [PMID 3997552]; GPX8 (IntAct/BioGRID) [PMID 32296183]; HABP2 (HPRD) [PMID 1724753]; HNRNPL (BioGRID) [PMID 28611215]; KCNJ6 (IntAct/BioGRID) [PMID 32296183]; KIF21B (IntAct/BioGRID) [PMID 26496610]; KLK6 (IntAct) [PMID 12878203]; KNL1 (IntAct/BioGRID) [PMID 26496610]; MATN2 (HPRD) [PMID 12180907]; MFF (IntAct/BioGRID) [PMID 32296183]; MMP9 (HPRD) [PMID 9878537]; MTIF3 (IntAct/BioGRID) [PMID 32296183]; NCR3LG1 (IntAct/BioGRID) [PMID 32296183]; NEMP1 (IntAct/BioGRID) [PMID 32296183]; NR1H2 (IntAct/BioGRID) [PMID 21900206]; OSM (HPRD) [PMID 11711546]; P4HA1 (BioGRID) [PMID 33961781]; PDK1 (IntAct/BioGRID) [PMID 26496610]; PLOD1 (IntAct/BioGRID) [PMID 28514442, 33961781]; RELL2 (IntAct/BioGRID) [PMID 32296183]; RNF10 (IntAct/HPRD) [PMID 16169070]; SAR1A (IntAct/BioGRID) [PMID 32296183]; SERPINE2 (HPRD) [PMID 8006028]; SGK3 (IntAct/BioGRID) [PMID 32707033].
COL4A5 interacts with SLC10A4 (IntAct/BioGRID) [PMID 32296183]; SLC10A6 (IntAct/BioGRID) [PMID 32296183]; SLC16A2 (BioGRID) [PMID 32296183]; SLC18A1 (IntAct/BioGRID) [PMID 32296183]; SLC35C2 (IntAct/BioGRID) [PMID 32296183]; SLC39A2 (IntAct/BioGRID) [PMID 32296183]; SMN1 (IntAct/BioGRID) [PMID 21900206]; SMN2 (IntAct/BioGRID) [PMID 21900206]; STRN3 (IntAct/BioGRID) [PMID 24366813]; TAF1 (BIND) [PMID 12808131]; TGOLN2 (BioGRID) [PMID 35696571]; THAP4 (IntAct/BioGRID) [PMID 32296183]; TK1 (IntAct/BioGRID) [PMID 21900206]; TMEM80 (IntAct/BioGRID) [PMID 32296183]; TOP3B (BioGRID) [PMID 35748872]; TSPO2 (IntAct/BioGRID) [PMID 32296183]; VHL (BioGRID) [PMID 21942715]; VPS26B (IntAct/BioGRID) [PMID 26496610].
COL4A5 is in a complex with COL4A3 (IntAct) [PMID 1916105, 14681455, 17876790]; COL4A4 (IntAct) [PMID 1916105, 14681455, 17876790]; COL4A6 (IntAct) [PMID 1916105, 14681455, 17876790].